PMC7668614-pone.0242384.s064.xlsx-S7-Br-435-to-1oT-435 Up DN-Gene Symbol
Homo sapiens, Enrichr library Rummagene signatures

Study: PMC7668614
Set type: gene sets mined from supplementary tables of open-access papers
Resource: https://rummagene.com/

Labelled up (1187):
ACBD4, LTBP3, OR4A5, NUTM2B, SPATA31A5, ADAM11, CDK20, ACBD7, SSPN, PLLP, LRCH2, DYRK2, SHC3, COL13A1, LRRTM4, ANKDD1A, SAT1, AMPD2, FCGR2B, APOE, SRCIN1, TMEM216, BNIPL, PPFIA2, PSG9,
POU5F1B, SPATA17, ALPK3, LUM, STRC, AK5, CELSR1, MAN1C1, HBE1, TSPYL4, QPRT, ZNF383, KCNJ5, DNHD1, AOC2, NUTM2G, BAIAP3, RALGPS1, SLC25A29, PPARGC1A, CALB2, POLG2, ATL1, RHPN1, BFSP1,
COL22A1, SPAG8, GLIS2, SPSB2, KIF27, GPC2, PEX6, ANKRD13B, LHFPL3, CACNA1A, IFITM10, PELI2, LEMD1, AMIGO2, SYNC, LDB2, RSRP1, TRIM66, BAHCC1, SMPDL3B, LTBP4, ADGRL2, MYT1, LMTK3, PRSS33,
CFAP92, SULT1A1, MYOM1, TAF12, NOTCH1, MGAT3, DDIT3, GLIPR1L2, LGI4, KLHL29, SEC31B, CNTNAP3C, PRDM9, NR6A1, CXXC4, CEBPD, CD200, ABCA5, TPK1, C1QL4, FAM229B, FXYD6P3, LRG1, TOB2, GNB1L,
TMEM132D, ZNF773, CDH12, ITGBL1, R3HDM4, ABCG4, ATP2A1, LUC7L3, THAP2, RBMS3, RGS9, BCAM, ZNF735, RNLS, GIT1, LETMD1, PTPRZ1, FBXL13, SAXO2, TJP3, PLEKHA7, MYLK2, ADAMTS6, FCRL5, CUL7,
PPFIA3, TRPV1, IFT27, HINFP, CPA4, C1QTNF9B, VN1R2, ITGA7, FHIP1A, GRAMD1B, TBX6, CYBRD1, LAMC3, SDHAF4, LENG9, VEGFD, NAALADL2, SLAMF9, MAGEC2, H1-2, CCDC191, CALN1, AGBL2, PIERCE1, TENM2,
ADGRB3, METTL25B, RRAS, CD72, AR, WASF3, AMY1C, SPATA25, GCNT3, KREMEN2, PDE5A, ZNF804A, MINAR1, SPATA7, EFCAB12, ZFP36, PMEL, RELB, PCDHA7, CD33, TUBA3D, CDKL3, POLL, IFT20, KLHL3,
IL11RA, COL6A3, HLX, CD209, SERPINI1, PP2D1, ZNF397, MMP3, LRP4, DMPK, RBPMS2, CISH, OR7A17, AVIL, SNCAIP, HTR1F, FAM90A24, TM7SF2, CCBE1, RBM44, PSG3, EPHA10, CARF, ABCB4, FAM90A2P,
NPEPL1, SPTLC3, PLA2G4C, KAZN, SYT13, TLE4, DUSP8, PLA2G4A, RAB26, EPHA4, SYNGAP1, CDH13, CASTOR1, CCDC39, PRKAB2, BIRC3, NSG1, SOFU1, TM6SF1, SH2B1, MEF2B, MASP1, ZNF506, RASGRP1, TSLP,
MYO15B, ACAD11, IFFO1, CD37, CSNK1E, ZDHHC11B, CNTNAP3, CKB, RHD, CARD10, ZFPM2, VNN1, PRG2, LYRM9, SERPINA3, EID2B, CEACAM4, AGER, H3C15, BACE1, USP2, PHETA1, SNX32, GLT1D1, FAM90A19,
EEF1AKMT3, ERBB4, MEX3A, PHLDB2, BCL6, NUDT16, DNM1, SIGLEC6, ACSM3, SETDB1, MUSTN1, OGDHL, FBXO36, NUDT17, PGM5, NRL, HLF, TMEM217, RCAN1, THRA, CCDC80, POU5F1, TLCD2, BMF, IL18BP,
GNRH1, RYR2, COL9A3, ADGRD1, FAM90A13, WBP1, VCPKMT, HSPB7, RORC, ENGASE, RGS9BP, AMY2B, ZNF3, DLG2, ERN1, TOR4A, LIMCH1, FES, DMC1, SYNGR1, DLGAP1, ABHD18, OSBP2, POFUT2, PTPRN2,
CLCNKB, INTS6L, MARK4, VSIG8, FAM186B, ARID3C, NOX4, GP1BA, ZNF878, KANK3, BBC3, PLA2G4B, FN3K, TEF, SPATA31A7, OC90, MAGI3, TSPAN12, IL23R, SLC8A2, LMO2, MAGI1, ART3, TCERG1L, BEND7,
MUC15, CDCP1, NATD1, DMRT1, GUCA1B, REM2, ATOSB, LAMB1, DENND1C, PNPLA3, MS4A4E, GATA6, ROM1, CRYAB, ZDHHC15, PLCXD3, FAM90A15, H4C9, TRIM55, TRPM6, ZBTB5, JMY, ZNF454, CYP2D6, WDR31,
PRKCG, TMEM132A, SH2D3C, PCDHGA5, SCARF2, IFRD1, SULT1A4, NAT9, A1BG, PRDM7, SBK1, ADAMTS9, CNTNAP3B, TRIAP1, WDR97, RHCE, IL13RA2, FILIP1, SNTG1, TMEM132B, CACNA1I, H4C16, PTK6, HSF2BP, LRAT,
PAIP2B, CPVL, PSG8, VAMP2, MTURN, PPP2R2B, MIF4GD, AMY1A, PRX, ALOX5AP, SLC27A1, DSE, H2AC4, TMUB1, SLC17A7, PSG7, LCA5, USP21, CD68, ZNF585A, H4C13, FAM90A27P, FAM151B, LAPTM5, FAM193B,
CXCL11, HLA-DQA1, CLDN4, HLA-DRB1, LSMEM1, KLHL41, ARVCF, MYO1F, FNTB, TMEM233, HLA-DRB3, SPATA31C1, CCDC110, NR1D1, CGN, L3MBTL1, XPNPEP3, ZNF512B, SHB, PER2, NLRP1, AFF3, PNPLA2, APOA4, NR3C2,
DOC2A, TMEM144, H4C5, CCDC159, PROP1, CTU2, YPEL2, CEACAM5, FAM90A12, RFX3, STON1-GTF2A1L, MAGEB18, FGF13, GDF15, DNAH5, SPATA31A1, H2BC5, MYADML2, DNAH17, IGFBP5, POLM, CCT6B, THY1, FAM187A, CACNA2D2,
KHDC4, PDE6G, SLC8A1, INHA, L1CAM, ATG14, TRPV6, RANBP2, CYP2S1, TFPI, ADAM12, CERS1, DNAJB4, TPTE2, PCNX2, NFKB2, ELMO3, FGF14, FBRSL1, NUTM2A, ZNF551, LY75, TSPAN7, NUTM2D, JPH2,
C1QTNF9, FBN2, MIB2, PLSCR4, CLBA1, SCO2, FAM90A23, PNCK, ALDH2, SORL1, H2BC13, PCDHA3, NTN4, PPM1J, TPRN, VWA5B2, RORA, ZKSCAN7, ZNF22, SORCS1, PBXIP1, MGAM2, SLC11A1, FAM216B, KRT8,
CD14, FCGR2A, SPRY3, KCNC3, RASA4B, CHST7, ENPP1, FBXO44, RGS5, IAPP, CYP2D7, PSG4, CPA6, CEACAM3, H2AC19, MAST4, ZNF880, SAMD5, COL7A1, ARHGAP15, IL23A, LAMB2, ITPKA, WWOX, TLCD5,
FCRLA, SPOCD1, LY6K, DCC, GLI1, TGM5, NAPB, SEMA3B, RNF39, ARHGAP29, ING4, PIK3IP1, FXYD6, AFF2, CLTRN, KCP, MASP2, TTC14, FRAT1, EEIG1, BORCS6, KEL, ZNF471, TMC6, GAB3,
ALX3, PER1, INO80B, FRY, CTSO, SULT1A2, HLA-DQA2, APBA1, PLCXD2, CLDND2, EXOC3L1, LAMA5, CA11, DHX34, CDC42EP5, CACNB4, SPDYE4, GIPR, CIART, COL9A2, U2AF1L4, MNT, TMEM81, DENND2D, FOLH1B,
MAPK13, CEACAM6, SLC2A8, COL11A2, DCAF8L1, ANK3, CD22, H4C12, MAFK, PCYOX1L, FAM90A10, HOXB8, GLB1L2, JMJD7-PLA2G4B, BCL3, MCF2L, H4C15, AK7, KDM6B, LYZ, SAP25, ITPKC, ZNF444, MAPK8IP3, NUTM2E,
FXYD1, ZFPM1, ANGPTL4, SLC25A42, COL9A1, GCHFR, SPATA31A3, SYT3, RNF169, ABCA13, EXPH5, IL17RB, PCDHGA10, CRTC2, TSC22D3, PITPNM3, SMIM1, CREBRF, TTLL1, ZNF486, SYT2, H4C8, TSSK3, ENHO, PLK5,
CDHR5, SLC25A27, CDNF, SOCS3, CCDC154, LRRC73, DNAH7, PEX5L, ISYNA1, TNFRSF11A, IGIP, TAF1D, SEC14L4, FBXO31, FCHO1, F10, ZC4H2, CACNA2D3, CDK14, PDK2, TSHZ3, GADD45B, PRDM12, RIMBP2, NLGN3,
NOL4L, IL12RB2, IGF2, C5, THSD7B, CAMLG, QRFPR, LMLN, CRLF2, FAM234A, CEACAM1, FLNC, KCNE1, TTPA, CHRM2, KRT15, FBXO10, AURKC, FHL1, ITGA1, PODXL, FAM90A17, BORCS8-MEF2B, MPST, CABP1,
COL25A1, ZNF213, BNIP1, LAMB3, ANXA2R, CDKN2A, ABCB5, H2AC25, HES7, PLAG1, PIWIL1, ATP6V1G2, TP63, ODAD3, PSG1, SULF1, B3GNT9, PCDHGB8P, POM121L2, NR2F1, GALNT17, PHLDB3, FAM90A9, KLF16, EYA1,
ZC3H12B, DIRAS2, TNFRSF10A, GAD1, PPP1R3F, KCNJ14, RNF152, SLC2A4, CCDC30, KCND1, DCAF8L2, SAMD11, GRAP2, LENG8, ACSBG2, NFKBIL1, PFN4, ZNF852, SLC4A8, WDR5B, KIFC2, DBP, ERICH2, DLX5, ANKRD24,
CFAP210, HFM1, CLCNKA, NRCAM, OLFML2B, APBB3, HOXB5, P2RY4, ZMYND10, PPM1M, LEPR, PCGF2, TMEM273, FAM90A5, FAM90A1, PHF24, GGTLC3, TMEM178B, ATG9B, DMD, PRODH, AKAP17BP, PMFBP1, SLC9A4, CFAP263,
NME3, PHF1, FAM227A, WNK4, LY75-CD302, ZNF419, WDR88, DNAH1, NUDT11, DNAH9, CCDC3, MTTP, TRIM46, ATCAY, COL1A1, EPHB2, BICDL1, TMC3, ZBTB20, PCDH12, ASAP3, EFCAB3, CCDC122, PRLR, CACNA1E,
PLAU, RHBDL1, FBXO48, AQP6, SPATA31C2, PROX1, CDK5RAP3, ZNF722, FAM90A8, ENTREP2, MYH11, HLA-DRB4, MS4A4A, ZNF608, DEPP1, STON1, GGA3, RASSF1, VN1R3, DSC3, RAB33A, TMPRSS5, NUAK2, GLB1L3, RASA4,
PCDHGC5, TMPRSS15, TSHZ2, ANKLE1, VAMP1, H4C14, FOXO4, TTC9C, FAXDC2, KIRREL3, ZBTB43, WNT7B, KCNIP3, ZBTB48, EVL, PLEKHH3, H2AC8, TNFRSF10B, ZKSCAN4, TUBGCP6, FAM90A20, H4C2, NXN, H2AC18, BBOF1,
STRCP1, NOS3, FNDC8, NEK9, RABL2B, CBLN3, TPTEP2-CSNK1E, FAHD2B, SLC9B1, TDO2, ZSWIM4, SH3BGRL2, NRIP2, AKAP17A, STX1B, ITGA10, ANKRD10, H4C4, MAP3K12, JAK3, FBLN2, TMCC2, PCED1B, A2M, YPEL3,
PRDX1, OTUD3, SLC13A3, PARD3B, SULT1A3, PJVK, SIDT2, ACSF2, GGTLC2, TMEM170B, APBB1IP, CFAP53, MISP3, ZKSCAN3, AMY2A, GPIHBP1, BCO2, FAM90A22, WHRN, TSPAN5, PCSK4, HLA-DRB5, GPR62, ABCA3, YPEL1,
GJC3, SOCS7, P2RX7, TRAPPC6A, KCTD16, DPYD, CLK1, GDPD3, IL15, OTUD7A, MAPK8IP2, DPYSL3, PRRT1, PIK3CD, CREB5, MAMSTR, VMAC, DDAH2, AMY1B, TBKBP1, AMPH, ICAM5, SGMS2, TNFRSF10C, MAFB,
CCNB1IP1, GEMIN8, FAM89B, TSPEAR, CFAP69, TGFB2, CFAP45, MYH7B, MPL, MRNIP, CLK4, PRR36, MPP7, LIAS, JPH4, ZDHHC11, DDX17, ODAD1, SOHLH2, RABL2A, OSBPL7, ZNF771, MSR1, SLITRK5, SLC9A9,
CBARP, TAGLN, AGAP1, NUTM2F, SAMD12, AKAP8L, INHBA, SBSN, NHLH1, PCDHA9, KCNG1, NUDT10, ZNF679, LAMA3, SLC12A5, KRTAP19-3, AIG1, ADAM28, MEF2D, AXDND1, PDPN, UPK3B, TMEM259, ODAD4, LEAP2,
ENDOU, RCOR2, SERINC2, ENKUR, DLG4, BSN, ALDH8A1, SLC24A4, ATP6V1C2, RHOXF1, GPR132, KCNJ11, H4C6, COL5A2, FAM90A16, PTCHD4, CYP39A1, RGS4, MGAT4C, ADARB2, FRG2C, FCGRT, EPS8L2, MUC20, PIPOX,
GBP5, PDE1C, AAMDC, MIDN, CCDC169-SOHLH2, GPR35, SYNGR2, NEB, MAP3K14, FBLIM1, CREBZF, TNFRSF10D, COL4A5, MACROD2, TNFRSF25, JAKMIP3, SPATA31A6, UCN, TUBA3C, ARMH4, KLHL38, ZNF585B, AJM1, ARID5A, CRX,
SDCBP2, IFTAP, REPS2, TBX19, CHST15, CALCOCO1, OR7A10, OXLD1, NEK8, AQP7P3, IGSF9, H3C14, ACTA2, DPPA4, GGTLC1, CD302, MTMR11, FBXL8, CD7, AQP7B, WSCD2, AZGP1, SYT11, RTBDN, BEND6,
PPP1R18, FOLH1, AGT, FAM90A18, SEMA6B, STYXL1, RRAS2, FGF11, GGT3P, ISL1, TAFA2, PCDHGA6, FAM228A, GGT1, EDA2R, KLF8, JAKMIP2, UTS2R, LURAP1, PSPN, WHR1, GABBR1, AQP7, GSTM2, ARFGEF3,
OR4A8, ABAT, CRYGS, REC8, PABPN1, GCSAM, SPSB3, PSD, THBS3, FAM90A7, AOC3, THSD7A, CDH4, LRATD2, PCDHGC4, H3C13, CFAP61, GGT2P, GLYAT, FAM90A14, SOX2, FGF5, COX6B2, TRMT9B, SLITRK4,
TRMT61A, CNBD1, GDF1, TRIM52, CCDC183, ZNF2, PDE1A, TPTE, RARB, ANXA9, KIAA1671, FAM90A26, FRS3, METAP1D, ZNF420, NRBP2, FRG2, FRG2B, GSG1, UBAP1L, BET1L, DNAI1, MECOM, SPATA2L, KLHL28,
HSF4, FAM171A2, IRAK2, FAM110B, PROB1, GID4, AUH, TRIM41, AKAP3, CFAP126, POU2F2, BAALC, MSTN, SCG2, FCRL3, PSTPIP2, FAHD2A, SH3YL1, TMEM178A, AZIN2, ABLIM2, ATAT1, ASIC4, CHURC1-FNTB, TRPC1,
SHANK2, AKNAD1, HOXC13, H4C1, SHANK1, EZH1, SGK2, REEP6, OPN3, CEACAM7, CCR6, FCGR2C, THEMIS2, TRPV5, CYP4V2, CYP2U1, NABP1, TCP11, MYCN, TCEA2, CRACR2B, AMT, SYP, DKKL1, PCDH17,
CSAD, ZNF692, H4C3, AQP1, EME2, PRRT2, CTU1, FHIT, SLC16A6, MST1, CACNB2, GPC4, PSG6, CHAD, HOXB6, PCSK1, ROBO2, RBM15, ZFC3H1, CDKN2B, YPEL4, H4C11, LMCD1, SERPINF1, NT5M,
HSD17B6, TMEM217B, MST1L, SRGAP3, CA3, GRB14, GNAI1, RELN, SRD5A2, SIAE, SPATA31E1, PCLO
